# Hyperkeratosis

Organism: Homo sapiens
Source: Harmonizome dataset DisGeNET Gene-Disease Associations
Set type: disease
Association: gene-disease associations curated from genetic association studies
Measurement: genetic association by data aggregation from genome-wide association and other genetic association studies

Hyperkeratosis is thickening of the outer layer of the skin, the stratum corneum, which is composed of large, polyhedral, plate-like envelopes filled with keratin which are the dead cells that have migrated up from the stratum granulosum. (Human Phenotype Ontology, HP_0000962)

Genes (191):
ABCA12, ADAM10, ADAM17, ADIPOQ, AKT1, ALDH3A2, ALOX12B, ALOXE3, AP1S1, AP2A1, APEX1, APOA5, APOB, APOC1, APOC3, APOE, APRT, AREG, ARID1B, ATL3, ATP2A2, ATP2C1, BCL2, BRAF, C1QTNF9,
CARD14, CAT, CAV1, CD28, CD40, CDH3, CDK4, CDKN2A, CDKN2B, CDSN, CETP, CKAP4, CLEC7A, COG6, COL7A1, CR2, CTLA4, CTSC, CYGB, CYP4F22, DDB2, DIP2B, DLX3, DNAJC21, DSG1,
DSP, ECM1, EGFR, ELMO2, ELOVL4, ENPP1, ERCC2, ERCC3, ERCC4, ERCC5, ERMARD, EVPL, EXPH5, FAS, FGFR3, FLG, FLT4, GABPA, GAL, GBA1, GJA1, GJB2, GJB3, GJB4, GJC2,
GLA, GLS, GRHL2, HDAC6, HRAS, IKBKG, IL17B, IL17F, IL17RA, IL17RC, IL1A, IL1B, IL1RN, IL20, IL23A, IL6, INSR, JUP, KDF1, KEAP1, KITLG, KLF5, KLK7, KLK8, KLKB1,
KRT1, KRT10, KRT13, KRT14, KRT16, KRT2, KRT5, KRT6A, KRT6C, KRT9, KRTAP5-1, LCAT, LDLR, LIPN, LMNA, LORICRIN, LPA, LPL, MAP2K1, MAP2K7, MAPK8, MAPKAP1, MBTPS2, MCC, MFAP1,
MPDU1, MPO, MRPL28, MVK, NAGA, NAT9, NEU1, NFE2L2, NIPAL4, NLRP1, NOTCH1, NOTCH2, NPPA, NPPB, NPS, NR1H4, NRAS, NSDHL, NXT1, OGG1, OLR1, OPN5, PDGFRB, PDLIM7, PIGL,
PIK3CA, PMVK, POLA1, POMP, PTPN11, RBPJ, RHBDF2, RIGI, RIT1, RPE65, SDR9C7, SERPINB8, SLURP1, SMARCAD1, SOS2, SPTLC1, SRD5A3, ST14, STS, SUB1, SULT2B1, TAT, TFAP2A, TGM1, TMPRSS6,
TNFRSF1B, TP53, TP63, TRAF3IP2, TRPC1, TRPV3, TSLP, TYR, UVRAG, VEGFC, WRN, XPA, XPC, XPR1, XRCC1, ZNF750

Link: https://www.disgenet.org/browser/0/1/0/C0870082
